# GOBP_NEGATIVE_REGULATION_OF_HORMONE_SECRETION

Organism: Homo sapiens
Source: MSigDB 2026.2.Hs, GO biological process

negative regulation of hormone secretion

Members (59):
ABCC8, ADORA1, ADRA2A, ADRA2C, BMP8A, CARTPT, CCN3, CHGA, CRHBP, CRY1, CRY2, DRD2, EDN1, EPHA5, FAM3D, FFAR4, FGF23, FOXO1, GJA1, GNAI1, GNAO1, GNAQ, GNAZ, HADH, IL11,
IL1B, INHA, INHBA, INHBB, IRS1, JAGN1, KCNB1, KCNJ11, KCNK9, KLF7, LEP, LIF, MIDN, MTNR1B, NMB, NMU, NPFF, NPVF, OPRK1, OSM, PDE8B, PIM3, PRKN, PSMD9, RAB11FIP1,
RAB11FIP3, RAB11FIP5, REST, SIRT4, SRRM3, TACR2, TSPO, UCN, UCP2

Exact source: GO:0046888
